Organism: Rattus norvegicus
Source: Rat Genome Database disease ontology annotations
Evidence codes: IAGP association of genotype and phenotype

Genes annotated directly (1):
- Braf (B-Raf proto-oncogene, serine/threonine kinase): IAGP PMID:25704541

Disease: bile duct adenoma
A biliary tract benign neoplasm that results in a small firm white nodule with multiple bile ducts that are located in a fibrous stroma.
Identifier: DOID:5381
Synonyms: Bile Duct Adenomas; cholangioadenoma; Cholangioma; Cholangiomas
Parent terms: is a adenoma; is a Bile Duct Neoplasms
